# asymmetric stem cell division (GO:0098722)

Organism: Drosophila melanogaster
Source: FlyEnrichr library GO Biological Process GeneRIF
Set type: genes linked to the term through PubMed papers that mention both

Genes (16):
aPKC, aub, cno, dlg1, erm, gukh, mira, N, numb, Pkn, pon, Rab8, Rok, scrib, spdo, strat
